Organism: Homo sapiens
Source: Harmonizome dataset HMDB Metabolites of Enzymes
Set type: metabolite
Association: protein-metabolite associations by manual literature curation
Measurement: association by literature curation

Genes (34):
- APOA1 (apolipoprotein A1)
- APOA4 (apolipoprotein A4)
- APOA5 (apolipoprotein A5)
- APOB (apolipoprotein B)
- APOC3 (apolipoprotein C3)
- APOE (apolipoprotein E)
- CD36 (CD36 molecule (CD36 blood group))
- CEL (carboxyl ester lipase)
- CES1 (carboxylesterase 1)
- CETP (cholesteryl ester transfer protein)
- CPT1A (carnitine palmitoyltransferase 1A)
- CPT1B (carnitine palmitoyltransferase 1B)
- CPT2 (carnitine palmitoyltransferase 2)
- DGAT1 (diacylglycerol O-acyltransferase 1)
- DGAT2 (diacylglycerol O-acyltransferase 2)
- LIPA (lipase A, lysosomal acid type)
- LIPC (lipase C, hepatic type)
- LIPE (lipase E, hormone sensitive type)
- LIPF (lipase F, gastric type)
- LIPG (lipase G, endothelial type)
- LPL (lipoprotein lipase)
- MGLL (monoglyceride lipase)
- MOGAT1 (monoacylglycerol O-acyltransferase 1)
- MOGAT2 (monoacylglycerol O-acyltransferase 2)
- MOGAT3 (monoacylglycerol O-acyltransferase 3)
- MTTP (microsomal triglyceride transfer protein)
- P4HB (prolyl 4-hydroxylase subunit beta)
- PLB1 (phospholipase B1)
- PNLIP (pancreatic lipase)
- PNLIPRP1 (pancreatic lipase related protein 1)
- PNLIPRP2 (pancreatic lipase related protein 2 (gene/pseudogene))
- PNPLA3 (patatin like domain 3, 1-acylglycerol-3-phosphate O-acyltransferase)
- PNPLA4 (patatin like domain 4, phospholipase and triacylglycerol lipase)
- SLC27A1 (solute carrier family 27 member 1)

Set: TG(15:0/18:3(6Z,9Z,12Z)/20:4(5Z,8Z,11Z,14Z))
Link: http://www.hmdb.ca/metabolites/HMDB43442
